ISY1 (Homo sapiens): relations recorded in curated interaction databases

ISY1 interacts with ACAD11 (BioGRID) [PMID 33961781]; ACOT9 (BioGRID) [PMID 33961781]; ACTC1 (BioGRID) [PMID 30890647]; APEX1 (BioGRID) [PMID 28986522]; AQR (IntAct/DIP/BioGRID) [PMID 24981860, 25599396, 26344197, 33961781]; ATG16L1 (BioGRID) [PMID 30196744]; BCAR1 (BioGRID) [PMID 33001583]; BCAS2 (BioGRID) [PMID 33961781]; BRD3 (BioGRID) [PMID 31753913]; BRD4 (BioGRID) [PMID 32416067]; BUD31 (BioGRID) [PMID 26344197]; CALR (IntAct) [PMID 32814053]; CCDC12 (BioGRID) [PMID 33961781]; CCDC185 (IntAct/BioGRID) [PMID 32296183]; CCNC (IntAct/BioGRID) [PMID 32296183]; CD2BP2 (BioGRID) [PMID 28561026]; CD44 (IntAct/BioGRID) [PMID 28514442]; CDC40 (BioGRID) [PMID 26344197, 33961781]; CDC5L (BioGRID) [PMID 26344197, 29395067, 33961781]; CDK8 (IntAct/BioGRID) [PMID 29568061]; CHD4 (BioGRID) [PMID 32744500]; CPSF2 (BioGRID) [PMID 26344197]; CPSF3 (BioGRID) [PMID 26344197]; CPSF6 (BioGRID) [PMID 35271311]; CRNKL1 (BioGRID) [PMID 26344197, 33961781].
ISY1 interacts with CTNNBL1 (BioGRID) [PMID 35271311]; CWC15 (BioGRID) [PMID 33961781]; CWF19L1 (BioGRID) [PMID 33961781]; CWF19L2 (BioGRID) [PMID 33961781]; DDA1 (BioGRID) [PMID 37689310]; DDX39A (BioGRID) [PMID 32393512]; DDX41 (IntAct) [PMID 25920683]; DHX35 (BioGRID) [PMID 33961781]; DHX8 (IntAct/BioGRID) [PMID 22365833, 26186194, 28514442, 33961781]; DLST (IntAct) [PMID 32814053]; DNAJC17 (BioGRID) [PMID 33961781, 35271311]; DOT1L (BioGRID) [PMID 35850772]; DVL3 (IntAct/BioGRID) [PMID 28514442, 33961781]; EAPP (BioGRID) [PMID 28561026]; EFTUD2 (BioGRID) [PMID 33961781]; ELAVL2 (IntAct/BioGRID) [PMID 28514442, 33961781]; ESS2 (BioGRID) [PMID 33961781]; EXOC8 (IntAct/BioGRID) [PMID 32296183]; FAM161B (IntAct/BioGRID) [PMID 32296183]; FAM90A1 (IntAct/BioGRID) [PMID 32296183]; FARS2 (IntAct/BioGRID) [PMID 32296183]; FBXO44 (IntAct/BioGRID) [PMID 32296183]; FBXW11 (IntAct/BioGRID) [PMID 28514442, 33961781]; FRS3 (IntAct/BioGRID) [PMID 32296183]; GCFC2 (BioGRID) [PMID 33961781].
ISY1 interacts with GPATCH1 (BioGRID) [PMID 33961781]; H4C1 (BioGRID) [PMID 30804502]; H4C11 (BioGRID) [PMID 30804502]; H4C12 (BioGRID) [PMID 30804502]; H4C13 (BioGRID) [PMID 30804502]; H4C14 (BioGRID) [PMID 30804502]; H4C15 (BioGRID) [PMID 30804502]; H4C16 (BioGRID) [PMID 30804502]; H4C2 (BioGRID) [PMID 30804502]; H4C3 (BioGRID) [PMID 30804502]; H4C4 (BioGRID) [PMID 30804502]; H4C5 (BioGRID) [PMID 30804502]; H4C6 (BioGRID) [PMID 30804502]; H4C8 (BioGRID) [PMID 30804502]; H4C9 (BioGRID) [PMID 30804502]; HNRNPC (BioGRID) [PMID 33961781]; HNRNPCL1 (BioGRID) [PMID 33961781]; HNRNPCL2 (BioGRID) [PMID 33961781]; HNRNPUL2 (BioGRID) [PMID 33961781]; ILF2 (IntAct/BioGRID) [PMID 28514442, 33961781]; KDM8 (IntAct/BioGRID) [PMID 32296183, 33961781]; KIAA1143 (IntAct/BioGRID) [PMID 28514442, 33961781]; LENG1 (IntAct/BioGRID) [PMID 32296183]; LIN28B (BioGRID) [PMID 33961781]; LMNB1 (BioGRID) [PMID 35271311].
ISY1 interacts with LMO1 (IntAct/BioGRID) [PMID 32296183]; LMO2 (IntAct/BioGRID) [PMID 32296183]; LUC7L2 (IntAct/BioGRID) [PMID 28514442]; MAPRE1 (BioGRID) [PMID 35271311]; MECP2 (BioGRID) [PMID 24981860]; MEN1 (BioGRID) [PMID 35850772]; MLH1 (IntAct/BioGRID) [PMID 32296183]; MOV10 (BioGRID) [PMID 22658674]; NEK7 (IntAct) [PMID 32814053]; NKAPD1 (IntAct/BioGRID) [PMID 28514442, 33961781]; NME7 (IntAct/BioGRID) [PMID 32296183]; NR2C2 (BioGRID) [PMID 30463901]; NUP42 (BioGRID) [PMID 33961781]; NXF1 (IntAct/BioGRID) [PMID 22658674, 32296183]; PABPC5 (BioGRID) [PMID 33961781]; PLEKHA4 (BioGRID) [PMID 31091453]; PLRG1 (IntAct/BioGRID) [PMID 22939629, 26344197, 28514442, 33961781]; PNN (IntAct/BioGRID) [PMID 28514442]; POLE4 (BioGRID) [PMID 26344197]; PPIE (IntAct/DIP/BioGRID) [PMID 24981860, 25599396, 26186194, 26344197, 27684187, 28514442 and 1 more]; PPIL1 (BioGRID) [PMID 33961781]; PRP4K (BioGRID) [PMID 35271311]; PRPF19 (IntAct/BioGRID) [PMID 26344197, 28514442, 29395067, 33961781, 35271311]; PRPF8 (BioGRID) [PMID 26344197, 28515276]; PSMA6 (BioGRID) [PMID 26344197].
ISY1 interacts with PTBP2 (BioGRID) [PMID 34133714]; RALYL (IntAct/BioGRID) [PMID 26186194, 28514442]; RBM22 (BioGRID) [PMID 33961781]; RBM39 (BioGRID) [PMID 28302793, 35271311]; RCCD1 (BioGRID) [PMID 33961781]; RCOR3 (IntAct/BioGRID) [PMID 32296183]; REC8 (IntAct/BioGRID) [PMID 24981860]; RECQL4 (BioGRID) [PMID 29229926]; RIGI (BioGRID) [PMID 32513696]; SAP18 (BioGRID) [PMID 33961781]; SF3A1 (BioGRID) [PMID 26344197, 35271311]; SF3A2 (BioGRID) [PMID 26344197]; SF3A3 (BioGRID) [PMID 26344197]; SF3B3 (IntAct/DIP/BioGRID) [PMID 25599396, 26344197]; SGO1 (BioGRID) [PMID 33961781]; SHMT2 (BioGRID) [PMID 22658674]; SNIP1 (IntAct/BioGRID) [PMID 26186194, 28514442, 30404004, 33961781]; SNRNP40 (IntAct/BioGRID) [PMID 26186194, 28514442, 33961781]; SNRNP70 (BioGRID) [PMID 29802200]; SNRPA (BioGRID) [PMID 35271311]; SNRPA1 (IntAct/DIP/BioGRID) [PMID 22939629, 25599396, 26186194, 26344197, 28514442, 33961781]; SNRPB (BioGRID) [PMID 35271311]; SNRPC (BioGRID) [PMID 35271311]; SNRPD3 (BioGRID) [PMID 33961781]; SNRPE (IntAct/BioGRID) [PMID 28514442, 33961781].
ISY1 interacts with SNRPF (IntAct/BioGRID) [PMID 28514442, 33961781]; SNRPG (BioGRID) [PMID 28514442]; SNRPGP15 (IntAct) [PMID 28514442]; SNRPN (IntAct/BioGRID) [PMID 28514442]; SNW1 (BioGRID) [PMID 33961781]; SRRM1 (BioGRID) [PMID 16159877]; SRSF6 (BioGRID) [PMID 33961781]; SSRP1 (BioGRID) [PMID 35271311]; STAU1 (BioGRID) [PMID 36232890]; SUZ12 (BioGRID) [PMID 24457600]; SYF2 (IntAct/BioGRID) [PMID 28514442, 33961781]; TFIP11 (BioGRID) [PMID 33961781]; TGFBR2 (IntAct) [PMID 32814053]; TLK2 (IntAct) [PMID 33323470]; TMEM123 (IntAct) [PMID 32814053]; TOP1 (BioGRID) [PMID 35271311]; TRA2A (IntAct/BioGRID) [PMID 26186194, 28514442]; TRIM67 (BioGRID) [PMID 36215168]; TSSC4 (IntAct/BioGRID) [PMID 26186194, 28514442, 28561026, 33961781]; TSTD2 (IntAct/BioGRID) [PMID 32296183]; UBASH3A (IntAct/BioGRID) [PMID 32296183]; UBE2I (IntAct/BioGRID) [PMID 26496610]; USB1 (IntAct/BioGRID) [PMID 26186194, 28514442, 33961781]; WBP4 (IntAct/BioGRID) [PMID 28838205]; WDR83 (IntAct/BioGRID) [PMID 26186194, 28514442, 33961781].
ISY1 interacts with WSB2 (IntAct/BioGRID) [PMID 28514442]; XAB2 (IntAct/DIP/BioGRID) [PMID 22365833, 24981860, 25599396, 26344197, 32296183, 33961781]; YJU2 (IntAct/BioGRID) [PMID 26186194, 28514442, 33961781]; ZC3H11A (BioGRID) [PMID 33961781]; ZC3H18 (IntAct/BioGRID) [PMID 28514442, 29298432]; ZCCHC10 (BioGRID) [PMID 33961781]; ZNF587 (IntAct/BioGRID) [PMID 32296183]; ZNF629 (IntAct/BioGRID) [PMID 32296183]; ZNF830 (IntAct/DIP/BioGRID) [PMID 24981860, 25599396, 26627737, 33961781]; ZRANB1 (BioGRID) [PMID 35944360].
ISY1 is in a complex with ACIN1 (CORUM) [PMID 12226669]; ALYREF (CORUM) [PMID 11991638, 12226669]; AQR (IntAct/CORUM) [PMID 11991638, 12226669, 14681455, 25599396, 37165190, 37369199]; BCAS2 (CORUM) [PMID 12226669]; BUD13 (CORUM) [PMID 12226669]; BUD31 (CORUM) [PMID 12226669]; CACTIN (CORUM) [PMID 11991638, 12226669]; CD2BP2 (CORUM) [PMID 12226669]; CDC40 (CORUM) [PMID 11991638, 12226669]; CDC5L (CORUM) [PMID 11991638, 12226669]; CDK12 (CORUM) [PMID 12226669]; CFAP20 (CORUM) [PMID 12226669]; CIRBP (CORUM) [PMID 12226669]; CPSF6 (CORUM) [PMID 12226669]; CRNKL1 (CORUM) [PMID 11991638, 12226669]; CTNNBL1 (CORUM) [PMID 12226669]; CWC15 (CORUM) [PMID 11991638, 12226669]; CWC22 (CORUM) [PMID 11991638, 12226669]; CWC27 (CORUM) [PMID 11991638]; DDX17 (CORUM) [PMID 12226669]; DDX23 (CORUM) [PMID 11991638, 12226669]; DDX39B (CORUM) [PMID 12226669]; DDX3X (CORUM) [PMID 12226669]; DDX41 (CORUM) [PMID 11991638, 12226669]; DDX46 (CORUM) [PMID 12226669].
ISY1 is in a complex with DDX5 (CORUM) [PMID 11991638, 12226669]; DHX15 (CORUM) [PMID 12226669]; DHX16 (CORUM) [PMID 12226669]; DHX35 (CORUM) [PMID 11991638]; DHX38 (CORUM) [PMID 11991638, 12226669]; DHX8 (CORUM) [PMID 11991638, 12226669]; DHX9 (CORUM) [PMID 12226669]; DNAJC8 (CORUM) [PMID 12226669]; EFTUD2 (CORUM) [PMID 11991638, 12226669]; EIF4A3 (CORUM) [PMID 11991638, 12226669]; ESS2 (CORUM) [PMID 11991638, 12226669]; FRG1 (CORUM) [PMID 11991638]; GPATCH1 (CORUM) [PMID 11991638]; HNRNPA1 (CORUM) [PMID 11991638]; HNRNPA2B1 (CORUM) [PMID 11991638]; HNRNPA3 (CORUM) [PMID 11991638]; HNRNPC (CORUM) [PMID 11991638]; HNRNPF (CORUM) [PMID 11991638]; HNRNPH1 (CORUM) [PMID 11991638]; HNRNPK (CORUM) [PMID 11991638]; HNRNPM (CORUM) [PMID 11991638]; HNRNPR (CORUM) [PMID 11991638]; HNRNPU (CORUM) [PMID 11991638]; HTATSF1 (CORUM) [PMID 12226669]; IGF2BP3 (CORUM) [PMID 12226669].
ISY1 is in a complex with IK (CORUM) [PMID 12226669]; LSM2 (CORUM) [PMID 11991638, 12226669]; LSM3 (CORUM) [PMID 11991638, 12226669]; LSM4 (CORUM) [PMID 12226669]; LSM6 (CORUM) [PMID 12226669]; LSM7 (CORUM) [PMID 12226669]; LUC7L3 (CORUM) [PMID 12226669]; MAGOH (CORUM) [PMID 11991638, 12226669]; MFAP1 (CORUM) [PMID 12226669]; MOV10 (CORUM) [PMID 12226669]; MTREX (CORUM) [PMID 11991638, 12226669]; NCBP1 (CORUM) [PMID 12226669]; NCBP2 (CORUM) [PMID 12226669]; NUDT21 (CORUM) [PMID 12226669]; PABPC1 (CORUM) [PMID 11991638, 12226669]; PAXBP1 (CORUM) [PMID 12226669]; PLRG1 (CORUM) [PMID 11991638, 12226669]; PNN (CORUM) [PMID 11991638]; PPIE (IntAct/CORUM) [PMID 11991638, 12226669, 14681455, 25599396, 37165190, 37369199]; PPIH (CORUM) [PMID 12226669]; PPIL1 (CORUM) [PMID 11991638, 12226669]; PPIL2 (CORUM) [PMID 12226669]; PPIL3 (CORUM) [PMID 11991638, 12226669]; PPM1G (CORUM) [PMID 12226669]; PPWD1 (CORUM) [PMID 11991638, 12226669].
ISY1 is in a complex with PRP4K (CORUM) [PMID 11991638, 12226669]; PRPF18 (CORUM) [PMID 12226669]; PRPF19 (CORUM) [PMID 11991638, 12226669]; PRPF3 (CORUM) [PMID 12226669]; PRPF31 (CORUM) [PMID 12226669]; PRPF4 (CORUM) [PMID 12226669]; PRPF40A (CORUM) [PMID 12226669]; PRPF6 (CORUM) [PMID 11991638, 12226669]; PRPF8 (CORUM) [PMID 11991638, 12226669]; PUF60 (CORUM) [PMID 12226669]; RALY (CORUM) [PMID 11991638]; RBM15 (CORUM) [PMID 12226669]; RBM17 (CORUM) [PMID 12226669]; RBM22 (CORUM) [PMID 11991638, 12226669]; RBM25 (CORUM) [PMID 12226669]; RBM39 (CORUM) [PMID 12226669]; RBM8A (CORUM) [PMID 11991638, 12226669]; RBMX (CORUM) [PMID 11991638]; RNPS1 (CORUM) [PMID 12226669]; SART1 (CORUM) [PMID 11991638, 12226669]; SF1 (CORUM) [PMID 12226669]; SF3A1 (CORUM) [PMID 11991638, 12226669]; SF3A2 (CORUM) [PMID 11991638, 12226669]; SF3A3 (CORUM) [PMID 11991638, 12226669]; SF3B1 (CORUM) [PMID 11991638, 12226669].
ISY1 is in a complex with SF3B2 (CORUM) [PMID 11991638, 12226669]; SF3B3 (CORUM) [PMID 11991638, 12226669]; SF3B4 (CORUM) [PMID 12226669]; SF3B6 (CORUM) [PMID 12226669]; SLU7 (CORUM) [PMID 11991638, 12226669]; SMNDC1 (CORUM) [PMID 12226669]; SMU1 (CORUM) [PMID 12226669]; SNRNP200 (CORUM) [PMID 11991638, 12226669]; SNRNP27 (CORUM) [PMID 12226669]; SNRNP40 (CORUM) [PMID 11991638, 12226669]; SNRNP70 (CORUM) [PMID 12226669]; SNRPA (CORUM) [PMID 12226669]; SNRPA1 (CORUM) [PMID 11991638, 12226669]; SNRPB (CORUM) [PMID 11991638, 12226669]; SNRPB2 (CORUM) [PMID 11991638, 12226669]; SNRPC (CORUM) [PMID 12226669]; SNRPD1 (CORUM) [PMID 11991638, 12226669]; SNRPD2 (CORUM) [PMID 11991638, 12226669]; SNRPD3 (CORUM) [PMID 11991638, 12226669]; SNRPE (CORUM) [PMID 11991638, 12226669]; SNRPF (CORUM) [PMID 11991638, 12226669]; SNRPG (CORUM) [PMID 11991638, 12226669]; SNU13 (CORUM) [PMID 12226669]; SNW1 (CORUM) [PMID 11991638, 12226669]; SPEN (CORUM) [PMID 12226669].
ISY1 is in a complex with SRRM1 (CORUM) [PMID 11991638, 12226669]; SRRM2 (CORUM) [PMID 11991638, 12226669]; SRRT (CORUM) [PMID 12226669]; SRSF1 (CORUM) [PMID 11991638, 12226669]; SRSF11 (CORUM) [PMID 12226669]; SRSF2 (CORUM) [PMID 12226669]; SRSF3 (CORUM) [PMID 12226669]; SRSF4 (CORUM) [PMID 12226669]; SRSF5 (CORUM) [PMID 12226669]; SRSF6 (CORUM) [PMID 12226669]; SRSF7 (CORUM) [PMID 12226669]; SRSF9 (CORUM) [PMID 12226669]; SYF2 (CORUM) [PMID 11991638, 12226669]; SYNCRIP (CORUM) [PMID 11991638]; TCERG1 (CORUM) [PMID 12226669]; TFIP11 (CORUM) [PMID 11991638, 12226669]; THOC1 (CORUM) [PMID 12226669]; THOC2 (CORUM) [PMID 12226669]; THOC3 (CORUM) [PMID 12226669]; THOC5 (CORUM) [PMID 12226669]; THOC6 (CORUM) [PMID 12226669]; THOC7 (CORUM) [PMID 12226669]; TRA2B (CORUM) [PMID 12226669]; TRIR (CORUM) [PMID 12226669]; TXNL4A (CORUM) [PMID 12226669].
ISY1 is in a complex with U2AF1 (CORUM) [PMID 11991638, 12226669]; U2AF2 (CORUM) [PMID 12226669]; U2SURP (CORUM) [PMID 12226669]; USP39 (CORUM) [PMID 12226669]; VIRMA (CORUM) [PMID 12226669]; WBP11 (CORUM) [PMID 12226669]; WDR83 (CORUM) [PMID 11991638]; WTAP (CORUM) [PMID 12226669]; XAB2 (IntAct/CORUM) [PMID 11991638, 12226669, 14681455, 25599396, 37165190, 37369199]; ZCCHC8 (CORUM) [PMID 11991638]; ZNF207 (CORUM) [PMID 12226669]; ZNF830 (IntAct) [PMID 14681455, 25599396, 37165190, 37369199].